Gene list: NCIH716
Species: Homo sapiens
Database: Harmonizome dataset Achilles Cell Line Gene Essentiality Profiles
Set type: cell line
Association: gene-cell line associations by sensitivity of cell line to gene knockdown
Measurement: relative cell proliferation

Increased fitness (172):
ZNF37A, PCGF6, STYX, TAS2R20, ZNF254, ABHD16A, COX11, DPP8, MED26, IGF2BP1, TRIM49, BRPF3, GTPBP4, NOP16, ADCY2, MKX, KCNN2, ZNF555, APOH, SDHD, RARRES1, ELAVL2, DLX3, CCL7, PTGFR,
ZBTB17, PABPN1, BAG4, AVIL, HSD17B14, ZNF676, ZNF737, PSMF1, ZNF100, MLLT1, DOCK2, AIF1L, DRC8, CERT1, PLOD3, HYAL1, DBH, PLEKHG3, FOXK1, AIFM1, ETV7, TMPRSS11B, PTS, THBS3, P2RY13,
AP1S2, ENTPD3, ZNF138, MTM1, RTRAF, TRPC4, SLC2A5, PLAGL2, CELF2, NAA38, TMPO, CDH20, TSC22D3, ZNF729, ZNF148, AKAP8, ABCB1, ZNF493, MPL, SPTLC1, POLL, LRRFIP2, JAG2, SRPRA, SERHL2,
NR4A3, SULT4A1, FUBP1, GZMM, SPATS2L, ETV1, SLC16A6, DUS3L, AMD1, SLC30A7, RAB9A, NOTCH1, PGD, H2AC17, KCNJ9, MAP3K12, PRKCE, S100A10, KITLG, PPP1CA, CHD5, CDO1, NPC1, C5AR1, SPINK2,
OR1S2, ABCA7, PAK2, SALL1, ANP32E, AP3M2, SEMA3D, RBM47, NUP153, SNRNP27, AKR1D1, SGK1, ZNF680, DGKG, MAPK1, PPIL1, STX12, MMP19, MAT1A, AP3B1, ZNF253, UBE2F-SCLY, TRPV6, KIF13B, SERPINB8,
ADGRE1, RPH3A, CHUK, UMODL1, ATP1A1, RPTOR, STK35, LHX8, AGA, UBR2, ABCC3, UBE2A, C1orf87, ZNF117, UBAP1, SIAE, RHCE, UPF1, RAF1, TBC1D9B, CLCA1, KLF10, ERBIN, SULT1C4, BRWD1,
RAB3A, SLC12A5, RC3H2, ZNF333, ARL9, P2RY6, MIF, NAA20, RAB31, BBOX1, CDS1, PKN3, MYO1A, LIPE, COPS8, RYBP, HNRNPAB, ZNF93, CD4, TSTD2, SSX7, MLH1

Decreased fitness (180):
F2RL1, OR10S1, SLC25A22, MOCS3, FOXD3, CBS, ASGR1, OR2T4, PAQR3, MICA, IDH3B, TRIM60, U2SURP, SLC10A1, ZNF773, ATP6V0E2, MAN2A2, CLEC4F, DNAJC16, PDE11A, CDKL1, PPT2-EGFL8, NRTN, ABAT, PGLS,
OVCA2, PRDX6, CTCF, MINK1, MEX3B, LPAR1, FUBP3, ARSF, AKR1E2, RNF17, AQP12A, DERA, SPR, CD84, NOX4, PBK, TMEM33, GPR146, FGD4, SRP9, CD72, ARL3, KLHL9, SORD, FGF22,
YWHAB, ATF2, ABHD16B, DDHD2, MEF2A, TPSD1, NFATC3, H3C10, KCTD7, ECE1, SLC16A8, TRIM63, SOCS6, DNAJC6, PCDHB10, RAB14, ZNF35, GRIN2A, ZNF573, ATP2B1, POMC, ATN1, MGAT2, MAPK4, NME3,
TFCP2L1, OR2G3, GLIS1, PAX9, MS4A2, CES5A, SLC34A3, DRAP1, FRAS1, SLITRK4, HIC1, KCNE2, ADGRE2, SP5, NXF1, LMBR1, IRF2BPL, LDLRAP1, IFIT3, NODAL, GLYR1, ROGDI, AGAP2, GLP1R, MAP3K15,
NECAB2, FBXO3, ARID3A, GLUL, KLK8, OIT3, KDM5D, IGLL1, SPSB1, TFAP4, INPP5D, HOXA13, OTUD7B, TYROBP, TBX3, ZNF200, PAN3, PPP1R12B, OR2G2, CCNDBP1, S1PR2, SEMA6A, RAD9A, CFD, RGS4,
ZNF462, MAFK, DGKQ, POLR3G, UBE2G1, HK2, CNP, TGFB2, GLS, UCK1, CABP4, ZNF281, DLL3, SOX6, MXRA5, GHSR, RLIM, KAT14, RDH8, USO1, SHLD2, COX7A1, FOXE3, ALS2CL, CDH13,
KCNH3, GTSE1, EDN1, HOXB6, KRT8, USP13, PAPSS2, CTSC, GLP2R, PLXNA1, GNG7, CLTA, GALNT7, HOXD13, ARPC4-TTLL3, CALB1, API5, CNOT4, KRT75, CYLD, FMNL1, CERS5, TCN2, LYPLA1, SH3TC1,
FURIN, COX6B1, REEP6, ESRRA, TONSL
